Organism: Homo sapiens
Source: Harmonizome dataset ChEA Transcription Factor Targets (part 2 of 3)
Set type: transcription factor
Association: target gene-transcription factor associations from low-throughput or high-throughput transcription factor functional studies
Measurement: association by data aggregation

Genes, continued:
GPR19, GPR20, GPR21, GPR25, GPR26, GPR35, GPR37L1, GPR39, GPR65, GPR68, GPR78, GPRIN2, GPSM1, GPSM3, GPT2, GPX4, GRAMD1B, GRAMD4, GRAP, GRAP2, GRB10, GRB2, GRB7, GREB1L, GREM2,
GRHL1, GRHL2, GRHL3, GRHPR, GRIA2, GRID1, GRIK4, GRIN1, GRIN2A, GRIN2D, GRIN3A, GRIP1, GRK2, GRK4, GRK5, GRM3, GRM4, GRM7, GRM8, GRN, GRPEL1, GRPEL2, GRSF1, GRTP1, GSC,
GSC2, GSDMA, GSDMD, GSE1, GSG1, GSG1L, GSK3A, GSKIP, GSN, GSPT1, GSPT2, GSR, GSTCD, GSTK1, GSTM1, GSTZ1, GTF2A1, GTF2A2, GTF2B, GTF2F1, GTF2F2, GTF2H1, GTF2I, GTF2IRD2, GTF3C5,
GTPBP3, GTPBP4, GTPBP8, GTSF1L, GUCY1B1, GUCY2EP, GUK1, GXYLT1, GYG1, GYPC, GYPE, GZF1, GZMA, H1-0, H1-1, H1-10, H1-2, H1-3, H1-4, H1-5, H2AC11, H2AC12, H2AC13, H2AC16, H2AC20,
H2AC21, H2AC25, H2AC4, H2AC6, H2AX, H2AZ1, H2AZ2, H2BC10, H2BC11, H2BC12, H2BC13, H2BC14, H2BC26, H2BC4, H2BC5, H2BC6, H2BC8, H2BP2, H3-3A, H3-3B, H3-4, H3-5, H3C1, H3C2, H3C7,
H4C1, H4C12, H4C13, H4C16, H4C2, H4C4, H4C5, H4C8, H4C9, HAAO, HACD4, HACE1, HAGH, HAO1, HAP1, HAPLN2, HAPSTR1, HARBI1, HARS1, HARS2, HAS3, HASPIN, HAUS3, HAUS8, HAVCR2,
HAX1, HBEGF, HBP1, HBS1L, HCCS, HCFC1, HCFC1R1, HCFC2, HCK, HCN1, HCN2, HCST, HDAC2, HDAC3, HDAC4, HDAC5, HDDC2, HDGF, HDHD2, HDHD5, HDIP1, HEATR4, HEATR5A, HEBP1, HECA,
HECTD1, HECTD3, HECW2, HELLS, HELQ, HELZ2, HEMGN, HEMK1, HEMK2, HENMT1, HERC1, HERC4, HERC5, HERPUD1, HERPUD2, HES1, HES5, HEXA, HEXA-AS1, HEXB, HEXD, HEXIM1, HEXIM2, HEY1, HFE,
HGF, HGFAC, HGS, HHEX, HHIP, HIC1, HID1, HIF1AN, HILPDA, HIP1, HIPK1, HIPK2, HIRA, HIRIP3, HIVEP1, HIVEP2, HIVEP3, HJV, HK2, HLA-A, HM13, HMG20A, HMG20B, HMGA1, HMGA2,
HMGB1, HMGCL, HMGCR, HMGCS2, HMGN1, HMGN2, HMGN2P46, HMGN4, HMGN5, HMGXB3, HNF4A, HNF4G, HNRNPA0, HNRNPA1, HNRNPA3, HNRNPA3P1, HNRNPD, HNRNPDL, HNRNPH1, HNRNPH3, HNRNPK, HNRNPL, HNRNPLL, HNRNPR, HNRNPU,
HNRNPUL1, HNRNPUL2, HOMER3, HOMEZ, HOOK2, HOOK3, HOPX, HORMAD2, HOXA9, HOXB1, HOXB2, HOXB4, HOXD12, HOXD8, HP1BP3, HPCAL1, HPD, HPDL, HPF1, HPS3, HPS4, HPS5, HPS6, HPSE2, HPVC1,
HPYR1, HRAS, HRH2, HRH4, HROB, HS1BP3, HS3ST3B1, HS6ST1, HSD11B1, HSD11B1L, HSD17B12, HSF1, HSF2BP, HSF5, HSP90AA1, HSP90AB1, HSP90B1, HSPA12B, HSPA13, HSPA2, HSPA4, HSPA4L, HSPA5, HSPA8, HSPA9,
HSPB1, HSPBAP1, HSPBP1, HSPG2, HSPH1, HTR1D, HTR2A, HTR7P1, HTRA2, HTRA3, HTT, HUS1, HYAL3, HYCC1, HYLS1, HYOU1, IAH1, IARS1, IBA57, ICA1, ICAM1, ICAM2, ICE2, ICOS, ICOSLG,
ID2, ID3, IDE, IDH1, IDH3B, IDI1, IDNK, IDS, IER2, IER5, IER5L, IFFO2, IFI16, IFI27L1, IFI6, IFIT3, IFIT5, IFITM3, IFITM5, IFNA13, IFNAR2, IFNGR1, IFNGR2, IFRD1, IFRD2,
IFT22, IFT27, IFT46, IFT56, IFT57, IFT70A, IFT70B, IFT81, IGDCC4, IGF1R, IGF2BP3, IGFBP4, IGFBP7, IGLL1, IGSF5, IGSF8, IK, IKBKB, IKBKG, IKZF1, IKZF2, IKZF4, IL10, IL10RA, IL12A,
IL12RB1, IL12RB2, IL13, IL16, IL17A, IL17D, IL17RA, IL17RC, IL18R1, IL18RAP, IL1R1, IL1R2, IL20RA, IL21R, IL22RA2, IL23A, IL2RG, IL3, IL40, IL4R, IL6R, IL6ST, IL7, IL9R, ILKAP,
ILRUN, IMMT, IMP3, IMP4, IMPA2, IMPDH1, IMPDH2, INA, INAFM1, ING1, ING3, ING4, ING5, INHA, INHBC, INKA1, INO80C, INO80D, INO80E, INPP4B, INPP5A, INPP5B, INPP5D, INPP5E, INPP5F,
INSC, INSIG1, INSIG2, INSM2, INSR, INTS1, INTS10, INTS12, INTS14, INTS15, INTS4, INTS7, INTS8, INTS9, INTU, INVS, IP6K2, IPCEF1, IPO4, IPO7, IPO9, IPPK, IQCC, IQGAP2, IQGAP3,
IQSEC1, IQSEC2, IRAG1, IRAG2, IRAK1, IRF1, IRF2, IRF2BP2, IRF7, IRF9, IRGC, IRS1, IRS2, IRX2-DT, IRX4, ISG20, ISOC2, ISYNA1, ITFG2, ITGA1, ITGA4, ITGA5, ITGA9, ITGAD, ITGAL,
ITGB1, ITGB1BP1, ITGB2, ITGB3, ITGB7, ITIH5, ITK, ITLN1, ITLN2, ITPK1, ITPKA, ITPKC, ITPR1, ITPR2, ITPR3, ITPRIP, ITPRIPL1, IVD, IVNS1ABP, IYD, IZUMO4, JADE1, JADE2, JAG1, JAG2,
JAGN1, JAK1, JAKMIP2, JARID2, JAZF1, JCAD, JDP2, JMJD1C, JOSD2, JPH3, JUNB, JUND, JUP, KANK4, KANSL1, KANSL1L, KANSL2, KAT2B, KAT5, KAT6A, KAT6B, KAT7, KATNIP, KBTBD4, KBTBD6,
KBTBD7, KCNA2, KCNA3, KCNA6, KCNAB1, KCNAB2, KCNC3, KCNE2, KCNF1, KCNH1, KCNH2, KCNIP1, KCNIP2, KCNIP4, KCNJ12, KCNJ15, KCNK12, KCNMA1, KCNMB1, KCNN1, KCNN3, KCNQ1, KCNQ1OT1, KCNQ2, KCNQ3,
KCNQ4, KCNS1, KCP, KCTD1, KCTD10, KCTD12, KCTD13, KCTD15, KCTD16, KCTD20, KCTD21, KCTD5, KCTD6, KCTD7, KDM1A, KDM2B, KDM3B, KDM4B, KDM4C, KDM5A, KDM5C, KDM6B, KDM7A, KDM8, KEAP1,
KHDC4, KHDRBS1, KHK, KIAA0040, KIAA0232, KIAA0319L, KIAA0753, KIAA0825, KIAA1217, KIAA1549, KIAA1586, KIAA1958, KIAA2013, KIDINS220, KIF11, KIF13B, KIF17, KIF18A, KIF1B, KIF21B, KIF2B, KIF3A, KIF3B, KIF5A, KIF6,
KIF7, KIF9, KIFAP3, KIFBP, KIN, KISS1, KISS1R, KLC1, KLF10, KLF11, KLF12, KLF13, KLF15, KLF16, KLF17, KLF2, KLF6, KLF9, KLHDC1, KLHDC10, KLHDC4, KLHDC8A, KLHL12, KLHL15, KLHL17,
KLHL2, KLHL22, KLHL3, KLHL31, KLHL4, KLLN, KLRD1, KLRF1, KLRK1, KMT2C, KMT2E, KMT5B, KMT5C, KNL1, KNSTRN, KPNA3, KPNA4, KPNB1, KRABD3, KRAS, KREMEN1, KRIT1, KRT1, KRT10, KRT14,
KRT16, KRT17, KRTAP5-2, KRTCAP2, KRTDAP, KSR1, KSR2, KTN1, KYAT3, L2HGDH, L3HYPDH, L3MBTL2, LACC1, LACTB, LACTB2, LAG3, LAGE3, LAMA3, LAMB2, LAMC1, LAMC3, LAMP1, LAMP2, LAMTOR1, LAMTOR2,
LAMTOR4, LAMTOR5, LANCL2, LAP3, LAPTM4A, LAPTM5, LARP1, LARP1B, LARP4, LARS1, LASP1, LAT, LAT2, LATS1, LATS2, LBH, LBP, LBR, LBX1, LCE6A, LCK, LCN10, LCN12, LCN15, LCN9,
LCOR, LCP1, LCP2, LDB1, LDHB, LDLRAD2, LDLRAD3, LDLRAD4, LDLRAP1, LEF1, LEKR1, LEMD2, LENEP, LENG8, LENG9, LEPR, LEPROT, LEPROTL1, LETM1, LFNG, LGALS1, LGALS12, LGALS2, LGALS3, LGALSL,
LGI2, LGMN, LGR4, LGR5, LGR6, LHFPL4, LHX1, LHX2, LHX5, LIAS, LIAT1, LIF, LIG1, LIG4, LILRB3, LILRB4, LIMD1, LIMD2, LIME1, LIMS1, LIN28A, LIN37, LIN54, LIN7B, LIN9,
LINC00028, LINC00092, LINC00207, LINC00242, LINC00313, LINC00339, LINC00467, LINC00471, LINC00523, LINC00526, LINC00574, LINC00589, LINC01465, LINC01554, LINC01565, LINC01588, LINC01599, LINC01600, LINC01816, LINC02249, LINC02694, LINC02860, LINC02870, LINC02897, LINC02902,
LINC02908, LINC02913, LINC03040, LINGO3, LINS1, LIPE, LIPG, LIPM, LIPN, LIPT2, LIX1L, LMBRD2, LMF1, LMF2, LMLN, LMNA, LMNTD2, LMO1, LMO2, LMOD1, LMX1A, LNX1, LNX2, LOC100130691, LOC100130987,
LOC100131691, LOC100190940, LOC102723903, LOC115110, LOC143666, LOC145783, LOC148696, LOC153684, LOC283332, LOC284661, LOC285847, LOC286238, LOC340357, LOC344967, LOC374443, LOC391322, LOC399900, LOC400965, LOC441666, LOC493754, LOC494141, LOC642852, LOC728323, LOC728392, LOC728613,
LOC728743, LOC730668, LOC93432, LOC93622, LONP1, LONRF1, LONRF2, LOXHD1, LOXL1, LOXL3, LPA, LPAR1, LPAR5, LPCAT2, LPIN1, LPIN2, LPO, LPXN, LRCH1, LRCH4, LRFN1, LRFN3, LRMDA, LRP1, LRP12,
LRP3, LRP5, LRP5L, LRP8, LRPAP1, LRPPRC, LRR1, LRRC1, LRRC14, LRRC2, LRRC24, LRRC25, LRRC27, LRRC31, LRRC32, LRRC3C, LRRC40, LRRC41, LRRC49, LRRC56, LRRC61, LRRC63, LRRC71, LRRC72, LRRC75A,
LRRC8B, LRRC8C, LRRC8D, LRRFIP1, LRRFIP2, LRRN4, LRTOMT, LSG1, LSM10, LSM14B, LSM4, LSM8, LSMEM1, LSR, LSS, LST1, LTA4H, LTB4R, LTB4R2, LTBP3, LTBP4, LTC4S, LTF, LTK, LTN1,
LTV1, LUC7L, LUC7L2, LURAP1L, LUZP1, LY6E, LY6E-DT, LY6G6F, LY6H, LY6S-AS1, LY9, LYL1, LYN, LYNX1, LYPD4, LYPD5, LYPLA1, LYPLAL1, LYRM1, LYSET, LYSMD2, LYSMD3, LYSMD4, LYST, LYZ,
LYZL2, LZTR1, LZTS2, LZTS3, MAB21L1, MACF1, MACIR, MACO1, MACROD2, MACROH2A1, MAD1L1, MAD2L1BP, MADCAM1, MADD, MAF, MAF1, MAFK, MAG, MAGEA8, MAGEA9, MAGEF1, MAGEL2, MAGIX, MAGOH, MAL,
MALAT1, MAML3, MAN1C1, MAN2A1, MAN2B1, MAN2B2, MANBAL, MANF, MANSC1, MAP1LC3B, MAP1LC3B2, MAP2K1, MAP2K2, MAP2K3, MAP2K5, MAP2K7, MAP3K1, MAP3K13, MAP3K2, MAP3K20, MAP3K4, MAP3K5, MAP3K6, MAP3K8, MAP4,
MAP4K2, MAP4K4, MAP7D1, MAP9, MAPDA, MAPK1, MAPK11, MAPK12, MAPK14, MAPK1IP1L, MAPK4, MAPK6, MAPK7, MAPK8, MAPK8IP1, MAPK8IP3, MAPKAPK2, MAPKAPK3, MAPKAPK5-AS1, MAPKBP1, MAPRE2, MARCHF1, MARCHF10, MARCHF3, MARCHF6,
MARCHF7, MARCHF8, MARCKSL1, MARK2, MARK3, MAST1, MAST2, MAT2A, MAT2B, MATK, MATN1, MATR3, MAX, MAZ, MBD2, MBD3L1, MBLAC2, MBNL1, MBNL2, MBOAT2, MBOAT7, MBP, MC1R, MCCC2, MCF2L,
MCFD2, MCM3, MCM7, MCM8, MCMBP, MCOLN1, MCOLN2, MCRIP1, MCTP2, MCUR1, MDGA1, MDGA2, MDH1, MDH2, MDM2, MDM4, MDN1, MDP1, ME1, ME2, ME3, MECOM, MECP2, MED1, MED10,
MED11, MED12, MED12L, MED13L, MED16, MED20, MED21, MED22, MED23, MED25, MED29, MED31, MED4, MED6, MED7, MED9, MEDAG, MEF2A, MEF2D, MEGF10, MEIS1, MEIS3, MEMO1, MEN1, MEOX1,
MESP1, MESP2, MET, METAP1, METRNL, METTL1, METTL15, METTL17, METTL25, METTL26, METTL3, METTL5, METTL6, METTL8, METTL9, MEX3A, MEX3B, MEX3C, MEX3D, MFAP1, MFF, MFGE8, MFN1, MFNG, MFSD12,
MFSD2B, MGA, MGARP, MGAT1, MGAT2, MGAT3, MGAT4B, MGAT5, MGRN1, MGST3, MIA2, MIA3, MIB2, MICAL1, MICAL2, MICALL1, MICOS13, MICU2, MIDEAS, MIDN, MIEF2, MIER1, MIF, MIF4GD, MIMS1,
MINDY2, MINK1, MIR101-1, MIR10A, MIR125B1, MIR129-2, MIR1306, MIR133A2, MIR140, MIR142, MIR146A, MIR147B, MIR150, MIR153-2, MIR15B, MIR16-2, MIR17HG, MIR181A1, MIR181C, MIR182, MIR187, MIR190B, MIR1915HG, MIR193A, MIR200B,
MIR202, MIR21, MIR210, MIR219A2, MIR23A, MIR26B, MIR325, MIR326, MIR339, MIR361, MIR3667HG, MIR424, MIR497, MIR548D1, MIR564, MIR590, MIR596, MIR609, MIR612, MIR623, MIR632, MIR639, MIR658, MIR7-2, MIR744,
MIR762, MIR9-1HG, MIRLET7A1, MIRLET7B, MIRLET7G, MIRLET7I, MIS18BP1, MITF, MKI67, MKKS, MKLN1, MKNK2, MKRN1, MKRN2, MKRN2OS, MKRN3, MLC1, MLEC, MLLT1, MLLT10, MLLT11, MLLT3, MLLT6, MLN, MLNR,
MLPH, MLX, MLXIP, MMAA, MMAB, MMACHC, MMEL1, MMP10, MMP11, MMP14, MMP24, MMP8, MMP9, MMS22L, MMUT, MNAT1, MND1, MNDA, MNS1, MNT, MOAP1, MOB1B, MOB3A, MOB3B, MOB4,
MOCS3, MOGAT1, MORC2, MORC3, MORC4, MORF4L1, MORN3, MOS, MOSPD3, MOV10L1, MPG, MPHOSPH6, MPHOSPH8, MPIG6B, MPLKIP, MPO, MPP7, MPPE1, MPST, MPZL2, MPZL3, MRAP, MRFAP1, MRGBP, MRGPRE,
MRGPRG-AS1, MRGPRX2, MRGPRX3, MRI1, MRM1, MRM3, MRO, MRPL1, MRPL10, MRPL11, MRPL12, MRPL13, MRPL14, MRPL16, MRPL22, MRPL23, MRPL24, MRPL30, MRPL32, MRPL36, MRPL37, MRPL39, MRPL40, MRPL41, MRPL45,
MRPL47, MRPL49, MRPL52, MRPL53, MRPL54, MRPL58, MRPS11, MRPS12, MRPS14, MRPS16, MRPS17, MRPS18A, MRPS18B, MRPS18C, MRPS22, MRPS23, MRPS24, MRPS26, MRPS27, MRPS30, MRPS31, MRPS34, MRPS35, MRPS5, MRPS6,
MRRF, MRS2, MRTFA, MRTFB, MS4A10, MS4A3, MSANTD2, MSH5, MSH6, MSL1, MSL2, MSL3, MSMB, MSMO1, MSN, MSRA, MSRB1, MSRB3, MT4, MTA1, MTA2, MTA3, MTAP, MTCH1, MTERF1,
MTERF3, MTERF4, MTF2, MTFP1, MTFR1L, MTG1, MTHFD1L, MTHFD2, MTHFD2L, MTHFR, MTIF3, MTLN, MTMR1, MTMR12, MTMR14, MTMR4, MTO1, MTPAP, MTPN, MTSS1, MTTP, MTURN, MTUS2, MTVR2, MUC1,
MUC2, MUC4, MUC5B, MUTYH, MVB12A, MVB12B, MVD, MVK, MX1, MX2, MXD1, MXD4, MXI1, MXRA7, MXRA8, MYADM, MYB, MYC, MYCBP2, MYCN, MYEOV, MYF6, MYH10, MYH11, MYH3,
MYH9, MYL1, MYL10, MYL11, MYL12B, MYL3, MYL6, MYL6B, MYLIP, MYLK, MYLK2, MYLK4, MYMK, MYO18A, MYO18B, MYO19, MYO1A, MYO1C, MYO1D, MYO1F, MYO7A, MYO9A, MYOM2, MYOM3, MYPOP,
MYRF, MYT1L, MZF1, MZT1, N4BP1, NAA11, NAA16, NAA38, NAA40, NAA80, NAAA, NAB1, NABP1, NACA4P, NACC1, NADK, NAF1, NAGLU, NANOS1, NANS, NAP1L4, NAPA, NAPSA, NARF, NARS1,
NARS2, NAT10, NAT9, NATD1, NAV2, NAV3, NBEA, NBEAL2, NBPF1, NBPF10, NBPF14, NBPF6, NBR1, NCAN, NCAPD3, NCAPG2, NCAPH2, NCBP2, NCBP3, NCDN, NCEH1, NCF2, NCF4, NCK2, NCKAP1,
NCLN, NCOA2, NCOA3, NCOA4, NCOA5, NCOA7, NCOR2, NCR3LG1, NCRUPAR, NDC1, NDFIP1, NDFIP2, NDNF, NDRG3, NDRG4, NDST1, NDST2, NDUFA10, NDUFA12, NDUFA13, NDUFA2, NDUFA3, NDUFAF3, NDUFAF6, NDUFAF7,
NDUFB1, NDUFB10, NDUFB5, NDUFB6, NDUFB9, NDUFC2, NDUFS1, NDUFS2, NDUFS3, NDUFS4, NDUFS7, NDUFS8, NDUFV2, NDUFV3, NEAT1, NEB, NECAB3, NECAP1, NECTIN1, NECTIN2, NEDD4, NEDD9, NEIL1, NEIL3, NEK11,
NEK3, NEK6, NEK7, NEK8, NELFA, NELFCD, NEMF, NES, NET1, NEU4, NEURL1B, NEURL2, NEURL3, NEURL4, NF2, NFAT5, NFATC1, NFATC2, NFATC2IP, NFATC3, NFATC4, NFE2, NFE2L1, NFE2L2, NFIB,
NFIC, NFIX, NFKB1, NFKB2, NFKBIA, NFKBID, NFKBIL1, NFS1, NFU1, NFYB, NGEF, NGFR, NGLY1, NHERF1, NHSL2, NIBAN2, NIBAN3, NID1, NIN, NINJ1, NINJ2, NIPA2, NIPAL1, NIPAL4, NIPSNAP1,
NIT1, NKAIN1, NKAIN3, NKAP, NKAPD1, NKAPP1, NKD1, NKD2, NKIRAS1, NKIRAS2, NKX2-3, NLE1, NLGN1, NLK, NLRC3, NLRP3, NLRP5, NLRP6, NLRX1, NME1, NME4, NME6, NME7, NMT2, NMU,
NMUR1, NMUR2, NNT, NOA1, NOAZFP, NOC2L, NOC4L, NOCT, NOD2, NOG, NOL12, NOL3, NOL4L, NOL7, NOL9, NOMO1, NOP10, NOP14, NOP2, NOP53, NOP56, NOS1AP, NOS3, NOTCH1, NOTCH2,
NOTCH2NLA, NOTCH3, NOX4, NOXRED1, NPAS4, NPAT, NPEPL1, NPM1, NPM3, NPPB, NPR1, NPRL2, NPRL3, NPTX1, NPY4R, NQO2, NR1D1, NR1H3, NR1H4, NR1I3, NR2C2AP, NR3C1, NR3C2, NR4A1, NR4A2,
NR4A3, NRBP1, NRDC, NRDE2, NREP, NRF1, NRG4, NRGN, NRIP1, NRK, NRROS, NRSN2, NRTN, NSA2, NSD1, NSD2, NSFL1C, NSG1, NSL1, NSMAF, NSMCE1, NSUN2, NT5C, NT5C2, NT5C3A,
NT5DC1, NT5DC3, NT5M, NTMT1, NTN1, NTN3, NTN5, NTNG2, NTRK1, NTRK2, NUAK2, NUB1, NUBP1, NUBP2, NUCB1, NUCB2, NUCKS1, NUDCD1, NUDCD3, NUDT10, NUDT15, NUDT19, NUDT3, NUDT5, NUDT7,
NUDT9, NUF2, NUFIP1, NUFIP2, NUP133, NUP153, NUP155, NUP160, NUP188, NUP210, NUP214, NUP35, NUP50, NUP62, NUP85, NUP98, NUTF2, NUTM2A, NWD1, NXF1, NXNL1, NXPE3, NXPH3, NXT1, NYNRIN,
NYX, OAS2, OASL, OBP2B, OBSCN, OCA2, OCEL1, OCIAD1, OCSTAMP, ODC1, ODF1, ODF2L, ODF4, OGA, OGDH, OGDHL, OGFOD2, OGFOD3, OGFRL1, OGG1, OGN, OIP5, OIT3, OLFML3, OLIG2,
OLIG3, OMA1, OPA1, OPA3, OPCML, OPHN1, OPLAH, OPN1LW, OPTC, OPTN, OR10T2, OR10W1, OR10X1, OR1N2, OR2L13, OR2S2, OR2V2, OR4E2, OR4K17, OR4K5, OR4N3P, OR51B6, OR51L1, OR51M1, OR52A1,
OR52D1, OR52H1, OR52N1, OR52N4, OR5AU1, OR5B12, OR5T3, OR6C65, OR6K2, OR6N2, OR6S1, OR6T1, OR7C1, OR7G1, OR8D1, OR8G5, OR8K5, ORAI1, ORAI2, ORC3, ORC4, ORMDL1, ORMDL3, OSBPL11, OSBPL1A,
OSBPL3, OSBPL5, OSBPL6, OSBPL8, OSCAR, OSCP1, OSER1, OSGIN2, OSTCP1, OSTM1, OSTN, OTOF, OTOP1, OTOP2, OTOS, OTUD4, OTUD5, OTUD7B, OTULIN, OTULINL, OVOL1, OVOL2, OXR1, OXT, P2RX1,
P2RX2, P2RX4, P2RX7, P2RY14, P3H1, P4HTM, PA2G4, PA2G4P4, PABIR1, PABPC1, PACS1, PACS2, PACSIN1, PACSIN2, PADI1, PADI2, PADI4, PAEP, PAFAH1B3, PAFAH2, PAG1, PAICS, PAK1, PAK2, PAK4,
PAK6-AS1, PALD1, PALLD, PALM3, PAM, PAN2, PAN3, PANK1, PANX1, PAOX, PAPLN, PAPOLG, PAPSS1, PAQR5, PAQR7, PARD3, PARD3B, PARD6G, PARK7, PARL, PARN, PARP1, PARP11, PARP16, PARP4,
PARP6, PARPBP, PARS2, PARVB, PARVG, PATE1, PATL1, PATZ1, PAX3, PAX6, PAX8, PBRM1, PBX1, PBX4, PC, PCBD2, PCBP1, PCBP2, PCDH1, PCDH10, PCDHB11, PCDHB4, PCDHB9, PCF11, PCGF6,
PCID2, PCIF1, PCM1, PCMT1, PCMTD2, PCNA, PCNT, PCNX2, PCNX3, PCP4, PCSK6, PCTP, PCYT1B, PDAP1, PDC, PDCD1, PDCD10, PDCD11, PDE10A, PDE12, PDE3B, PDE4A, PDE4D, PDE4DIP, PDE6C,
PDE6D, PDE8A, PDE9A, PDGFA, PDGFB, PDGFC, PDGFRB, PDHB, PDIA5, PDIA6, PDIK1L, PDLIM1, PDLIM2, PDLIM3, PDLIM5, PDP1, PDP2, PDPR, PDRG1, PDS5B, PDSS2, PDXDC1, PDZD2, PDZD4, PDZD8,
PDZK1IP1, PEAK3, PEBP4, PECAM1, PEDS1, PEDS1-UBE2V1, PEF1, PEG3, PELI1, PELI2, PELO, PELP1, PEMT, PEPD, PER1, PES1, PEX10, PEX11A, PEX13, PEX14, PEX26, PEX3, PEX39, PEX6, PEX7,
PF4, PFDN2, PFKFB3, PFN1, PFN4, PGAM1, PGAM2, PGAM5, PGAP2, PGAP6, PGBD2, PGC, PGLS, PGLYRP4, PGM1, PGM2, PGM3, PGPEP1, PGRMC1, PGS1, PHACTR1, PHACTR2, PHACTR3, PHACTR4, PHAF1,
PHC1, PHETA1, PHETA2, PHF12, PHF13, PHF2, PHF20, PHF20L1, PHF21A, PHF3, PHF5A, PHF7, PHIP, PHLDA1, PHLDB3, PHLPP1, PHRF1, PHTF1, PHTF2, PHYHD1, PHYKPL, PI16, PI4KA, PIAS1, PIAS2,
PIAS3, PIAS4, PICALM, PICK1, PICSAR, PIEZO1, PIGC, PIGF, PIGG, PIGL, PIGM, PIGN, PIGP, PIGQ, PIGS, PIGT, PIGU, PIGW, PIGY, PIGZ, PIH1D1, PIH1D2, PIK3AP1, PIK3CA, PIK3CB,
PIK3CD, PIK3IP1, PIK3R1, PIK3R2, PIK3R3, PIKFYVE, PILRA, PILRB, PIM1, PIMREG, PINX1, PIP4K2A, PIP4K2B, PIP4P1, PIP4P2, PIP5K1A, PIP5K1B, PIRT, PISD, PITPNB, PITPNC1, PITPNM2, PITRM1, PITX2, PJA2,
PKD1L1, PKD2L1, PKDCC, PKHD1, PKIA, PKIG, PKM, PKMYT1, PKN2, PKNOX1, PKP4, PLA2G15, PLA2G4C, PLA2G6, PLAC8, PLAGL1, PLAT, PLAUR, PLBD2, PLCB2, PLCB4, PLCE1, PLCG2, PLCL2, PLCXD2,
PLD3, PLD6, PLEC, PLEKHA1, PLEKHA2, PLEKHA4, PLEKHA6, PLEKHA8, PLEKHB1, PLEKHF1, PLEKHF2, PLEKHG3, PLEKHG5, PLEKHG6, PLEKHH3, PLEKHM3, PLEKHO1, PLEKHO2, PLET1, PLG, PLGRKT, PLLP, PLOD1, PLPPR2, PLS1,
PLXNA4, PLXNB2, PLXNC1, PLXND1, PMAIP1, PML, PMM2, PMP22, PMPCA, PMS1, PNKP, PNMA1, PNMA8B, PNPLA3, PNPLA6, PNPLA7, PNPO, PNPT1, POC1A, POFUT2, POFUT3, POFUT4, POGLUT1, POGLUT3, POGZ,
POLD2, POLE, POLE3, POLE4, POLG, POLG2, POLI, POLR1A, POLR1B, POLR1E, POLR1F, POLR1G, POLR2A, POLR2B, POLR2C, POLR2E, POLR2H, POLR2I, POLR2L, POLR2M, POLR3B, POLR3C, POLR3K, POLRMT, POMC,
POMGNT2, POMP, POMT1, POMT2, POPDC2, POPDC3, POR, POTEA, POU2AF1, POU2F1, POU2F2, POU3F3, POU4F3, POU6F1, POU6F2, PPA2, PPARD, PPARGC1A, PPARGC1B, PPAT, PPCDC, PPCS, PPDPFL, PPFIA1, PPIA,
PPIAL4A, PPIB, PPIE, PPIF, PPIG, PPIH, PPIL2, PPIP5K1, PPM1A, PPM1G, PPM1H, PPM1M, PPP1CB, PPP1CC, PPP1R12A, PPP1R13B, PPP1R13L, PPP1R14B, PPP1R16B, PPP1R18, PPP1R21, PPP1R3B, PPP1R3E, PPP1R9A, PPP1R9B,
PPP2CA, PPP2CB, PPP2R1A, PPP2R2D, PPP2R3A, PPP2R3C, PPP2R5A, PPP2R5B, PPP2R5C, PPP3CA, PPP3CB, PPP4R1, PPP4R1L, PPP4R3A, PPP6R1, PPP6R2, PPP6R3, PPRC1, PPT1, PPT2, PPTC7, PRADC1, PRAF2, PRAM1, PRAP1,
PRCC, PRCD, PRCP, PRDM10, PRDM10-DT, PRDM11, PRDM15, PRDM16, PRDM5, PRDM8, PRDX1, PRDX2, PRDX5, PRELID1, PRELID3A, PREX1, PRF1, PRG1, PRG3, PRICKLE1, PRIM1, PRKAA1, PRKAB1, PRKAB2, PRKACA,
PRKACG, PRKAG1, PRKAG2, PRKAR1A, PRKAR1B, PRKAR2B, PRKCA, PRKCB, PRKCE, PRKCH, PRKCI, PRKCSH, PRKCZ, PRKD2, PRKDC, PRKG1, PRKN, PRKRA, PRKRIP1, PRLH, PRM1, PRMT2, PRMT2IP, PRMT3, PRMT5,
PRMT7, PRMT9, PRNP, PROC, PROCR, PROK2, PROKR1, PRORP, PROSER3, PROX2, PRP4K, PRPF3, PRPF31, PRPF4, PRPF40B, PRPF6, PRPS1, PRPSAP1, PRPSAP2, PRR19, PRR3, PRR4, PRR5, PRR5L, PRR7,
PRRC1, PRRC2C, PRRG3, PRRG4, PRRT2, PRSS16, PRSS21, PRSS22, PRSS35, PRSS42P, PRTFDC1, PRTN3, PRUNE2, PRX, PRXL2A, PRXL2B, PSD2, PSD4, PSEN1, PSIP1, PSKH1, PSMA1, PSMA3, PSMA4, PSMA5,
PSMA6, PSMB5, PSMC1, PSMC5, PSMD11, PSMD12, PSMD13, PSMD7, PSME4, PSMG1, PSMG4, PSPH, PSTPIP1, PTAFR, PTBP2, PTBP3, PTDSS1, PTDSS2, PTEN, PTGDR, PTGDS, PTGER3, PTGES, PTGES2, PTGR3,
PTGS2, PTK2, PTK2B, PTMA, PTOV1, PTP4A1, PTP4A2, PTP4A3, PTPDC1, PTPN1, PTPN11, PTPN12, PTPN14, PTPN18, PTPN2, PTPN20, PTPN22, PTPN23, PTPN4, PTPN6, PTPN7, PTPRE, PTPRF, PTPRH, PTPRN2,
PTRHD1, PTS, PTTG1, PTTG1IP, PUF60, PUM1, PUM2, PUM3, PURA, PURB, PVALB, PVT1, PWP1, PWP2, PWWP2A, PWWP2B, PXMP2, PXT1, PXYLP1, PYCR3, PYGB, PYGM, PYGO1, PYGO2, PYM1

Set: RUNX1
runt-related transcription factor 1. Core binding factor (CBF) is a heterodimeric transcription factor that binds to the core element of many enhancers and promoters. The protein encoded by this gene represents the alpha subunit of CBF and is thought to be involved in the development of normal hematopoiesis. Chromosomal translocations involving this gene are well-documented and have been associated with several types of leukemia. Three transcript variants encoding different isoforms have been found for this gene. [provided by RefSeq, Jul 2008] (NCBI Entrez Gene Database, 861)
Link: http://www.ncbi.nlm.nih.gov/gene/861
